Gene list: alkaline phosphatase
Species: Homo sapiens
Database: Harmonizome dataset GAD Gene-Disease Associations
Set type: disease
Association: gene-disease associations curated from genetic association studies
Measurement: genetic association by data aggregation from genome-wide association and other genetic association studies

Genes (23):
ABCB11 ABHD12 ABO ADAMTS13 C12orf43 CACFD1 CLEC9A CNGA3 FADS2 FAM13A FUT2 GCNT2 GGT1 GPLD1 JMJD1C LRRC75B NBPF3 PDZRN4 PNPLA3 SEMA5A ST3GAL4 ST8SIA6 UNC13C
